# NKX3-2 (NK3 homeobox 2)

Organism: Homo sapiens
Source: ChEA3 tissue library, other lower GI
Content: genes co-expressed with the factor in samples of this tissue

Co-expressed genes (300):
MYH13, KIT, LY6H, GLP2R, GPR20, CACNG4, AGFG2, PALD1, PLVAP, HAND1, EPHA4, SRIP2, CTSLP8, PDE4C, ANO1, SPRY4, ATP2A3, NPY, ANKS1A, TAFA1, CLU, LGI2, ADGRA1, PRKCQ, CTSL3P,
CD300A, AMPD3, RSPO4, PDE4DIPP1, COL22A1, CTXN3, MYLKP1, HOXC10, IGHV3-33-2, CTSL, IGLV3-16, ADRA2B, OR2L13, RP11-513O17.1, PABPC1L2B, AC006022.4, ANKRD30BP1, ISCA1P3, RP11-747H12.3, PRKAR2B, GAGE12F, GAGE12G, CH17-262O2.1, DPP10, ANXA3,
INMT, EDN3, RP11-642E20.3, OSR1, GFY, TRAV8-5, USP40, GPR52, PDE2A, LCE1C, IBA57, HOXC12, RPL36P19, IGHV3-29, RIT2, CA2, TRAV18, OR7A15P, AC012512.1, RP11-178H8.3, OR7A1P, IGKV2D-23, AC152010.1, CALY, NFASC,
KCNK3, PCDHB8, NTRK2, LYRM2, DCHS2, CCZ1B, KCNJ12, CYCSP49, BCHE, MROH5, ETV1, FAM90A5, MAGEA4, RP11-1252D15.1, IGF2, ADD2, UGT2A3P7, APLP2, CARD11, KRTAP4-1, IGHVIII-44, NPBWR1, SPOPL, GRPR, GSX1,
PDLIM1P2, FGF3, FGL2, ZNF885P, AC104650.1, RCAN2, BARX1, UGT1A12P, SLC23A2, SRIP3, KCNA6, PTH2, RP4-771M4.2, PCDHA14, PROSER1, GABRA4, RAB6B, DKK2, MTND3P20, HMGA1P5, AC004987.9, PENK, MYBPC2, TMPRSS11E, MAGEA6,
SPANXC, DOCK3, CARD17P, TRAV8-4, UBE2QL1, KCTD12, LMO2, WI2-2334D6.1, RP11-218E15.1, CPE, NOTUM, RP5-1121H13.1, AC019185.2, RNF112, CH507-216K13.1, GDF2, AFAP1L2, BST2, CCZ1, PGF, PFKM, CRHR2, GABRB1, DPEP3, CLDN5,
NPR3, CEACAM5, PCDH10, RP11-776K3.1, XXBAC-BPG116M5.17, HPCAL4, KRTAP22-2, RP11-169D4.3, RP11-468N14.4, VAV2, CIB4, DGKZP1, FGF21, RP11-618I10.3, PROKR2, ABCC4, UGT2B10, AHCYL2, CTB-158E9.2, AC007387.2, RP11-162P23.2, CH507-152C13.4, ADAMTS7P3, CYP3A52P, AC092162.2,
FAM90A13, UGT1A6, UGT2B4, HIGD1AP11, STK17A, RP11-281B1.2, HLF, SH3RF3, FOXF1, BHMT2, TRBJ1-5, CTD-3187F8.6, ITPK1, MAGEA3, COL13A1, IGKV6D-41, NEK6, RASSF2, UGT1A9, NINL, OGDHL, HP, CEACAM6, RP11-642E20.2, PLXDC1,
SYTL2, AC011513.3, RP11-328P23.2, DNAJB6, APP, NOX3, EPHA3, UBXN2A, RP11-1267H10.4, CTDSPL, KANK2, MAT1A, LRCH1, FTH1P22, EPCIP, CACNA1H, IGHV1OR15-4, RP11-361C13.1, RPSAP71, PROM1, SLC29A1, CAPN11, CXCL12, CFHR4, PIK3CG,
PLAT, STIM2, GHR, STK32B, TRIM6-TRIM34, CH17-212P11.5, CIT, PGAM1P7, ARF3, ARPC2, FGA, IGHV7-27, TRBV13, FOXI1, GFOD1, TPSG1, TRBV10-2, EN1, UMOD, AMBP, DSCR4, ATP6V1G3, PTGIS, DPP3P2, APOH,
PTP4A3, SLC6A18, GOT2, LA16C-349E11.1, AIM2, SKAP2, IGKV1OR2-3, C9, CYP2E1, HPX, DNAJB5, SMIM3, PCDHA1, UGT2A2, NISCH, IGHG1, IGHV1-17, HIPK2, PGLYRP2, SCARA3, JAM3, KISS1R, CLCNKA, GDNF, C7,
TOLLIP, TRAV21, IRAG1, RPA1, RP11-494K3.2, S100A2, CTC-429P9.4, PHKA1, METTL24, DUX4L35, CYCSP6, ITM2C, TF, PTCRA, CXCL9, AF228730.8, UQCRC2P1, IGLV3-26, DAO, BCL2, GPC3, TRPC2, SMYD4, UBB, MYEOV
